# nucleotidase activity

Organism: Candidozyma auris
Source: Gene Ontology annotations
Aspect: molecular function
Evidence codes: IEA electronic annotation

Catalysis of the reaction: a nucleotide + H2O = a nucleoside + phosphate.

Genes annotated directly (3):
- B9J08_001613: enables, IEA
- B9J08_003541: enables, IEA
- B9J08_001614: enables, IEA

Further genes annotated to more specific terms (1):
CJI97_002459

Identifier: GO:0008252
Parent terms: is a phosphatase activity
Child terms with annotated genes: 3'(2'),5'-bisphosphate nucleotidase activity (1)
